Organism: Homo sapiens
Source: miEAA, GO Annotations indirect mature

microRNAs (193):
hsa-miR-3910, hsa-miR-369-3p, hsa-miR-6736-3p, hsa-miR-15b-5p, hsa-miR-660-3p, hsa-miR-485-3p, hsa-miR-16-5p, hsa-miR-643, hsa-miR-3065-5p, hsa-miR-101-3p, hsa-miR-140-5p, hsa-miR-4427, hsa-miR-4439, hsa-miR-5580-3p, hsa-miR-8074, hsa-miR-5692c, hsa-miR-4513, hsa-miR-940, hsa-miR-939-3p, hsa-miR-6749-3p, hsa-miR-6849-3p, hsa-miR-1226-3p, hsa-miR-3620-3p, hsa-miR-4701-5p, hsa-miR-1276,
hsa-miR-4279, hsa-miR-3116, hsa-miR-6893-5p, hsa-miR-1184, hsa-miR-6873-3p, hsa-miR-548c-3p, hsa-miR-6073, hsa-miR-3919, hsa-miR-6817-3p, hsa-miR-6720-5p, hsa-miR-615-3p, hsa-miR-15a-5p, hsa-miR-4435, hsa-miR-3662, hsa-miR-4280, hsa-miR-6826-3p, hsa-miR-219b-3p, hsa-miR-4641, hsa-miR-6820-3p, hsa-miR-125a-5p, hsa-miR-4469, hsa-miR-6885-3p, hsa-miR-205-5p, hsa-miR-145-5p, hsa-miR-6511a-5p,
hsa-miR-6852-5p, hsa-miR-3130-3p, hsa-miR-6895-3p, hsa-miR-144-3p, hsa-miR-100-5p, hsa-miR-199b-5p, hsa-miR-329-5p, hsa-miR-6807-5p, hsa-miR-202-5p, hsa-miR-6857-3p, hsa-miR-3136-5p, hsa-miR-4418, hsa-miR-7855-5p, hsa-miR-4732-3p, hsa-miR-6783-3p, hsa-miR-3127-3p, hsa-miR-1294, hsa-miR-1229-3p, hsa-miR-1277-5p, hsa-miR-4797-5p, hsa-miR-5571-5p, hsa-miR-6756-3p, hsa-miR-1343-3p, hsa-miR-374a-5p, hsa-miR-6890-3p,
hsa-miR-302f, hsa-miR-345-5p, hsa-miR-6748-3p, hsa-miR-6769b-3p, hsa-miR-5195-3p, hsa-miR-548s, hsa-miR-365b-3p, hsa-miR-1185-1-3p, hsa-miR-186-5p, hsa-miR-4464, hsa-miR-17-5p, hsa-miR-2115-5p, hsa-miR-497-5p, hsa-miR-6829-3p, hsa-miR-506-3p, hsa-miR-195-5p, hsa-miR-384, hsa-miR-153-5p, hsa-miR-6865-3p, hsa-miR-578, hsa-miR-4319, hsa-miR-3184-3p, hsa-miR-4722-5p, hsa-miR-1236-3p, hsa-miR-487a-3p,
hsa-miR-3714, hsa-miR-642a-5p, hsa-miR-605-3p, hsa-miR-6791-3p, hsa-miR-6875-3p, hsa-miR-2114-5p, hsa-miR-539-3p, hsa-miR-6819-3p, hsa-miR-5692b, hsa-miR-3185, hsa-miR-6855-3p, hsa-miR-1304-3p, hsa-miR-320a-3p, hsa-miR-3163, hsa-miR-6512-3p, hsa-miR-23b-3p, hsa-miR-767-5p, hsa-miR-4723-3p, hsa-miR-3646, hsa-miR-7110-3p, hsa-miR-92a-3p, hsa-miR-3183, hsa-miR-759, hsa-miR-93-5p, hsa-miR-3164,
hsa-miR-142-3p, hsa-miR-6877-3p, hsa-miR-4748, hsa-miR-1185-2-3p, hsa-miR-3140-5p, hsa-miR-374b-5p, hsa-miR-345-3p, hsa-miR-6845-3p, hsa-miR-3117-5p, hsa-miR-496, hsa-miR-3133, hsa-miR-5193, hsa-miR-337-3p, hsa-miR-26b-5p, hsa-miR-3202, hsa-miR-20a-5p, hsa-miR-199a-5p, hsa-miR-6832-3p, hsa-miR-487a-5p, hsa-miR-7156-3p, hsa-miR-183-5p, hsa-miR-487b-5p, hsa-miR-4778-3p, hsa-miR-20b-5p, hsa-miR-509-3-5p,
hsa-miR-6070, hsa-miR-222-3p, hsa-miR-10a-5p, hsa-miR-365a-3p, hsa-miR-6892-3p, hsa-miR-3685, hsa-miR-4768-3p, hsa-miR-877-3p, hsa-miR-1910-3p, hsa-miR-509-5p, hsa-let-7f-2-3p, hsa-miR-3688-3p, hsa-miR-154-3p, hsa-miR-512-5p, hsa-miR-6808-5p, hsa-miR-1285-5p, hsa-miR-2467-3p, hsa-miR-106b-5p, hsa-miR-2276-5p, hsa-miR-3140-3p, hsa-miR-5093, hsa-miR-6801-5p, hsa-miR-3187-3p, hsa-miR-4282, hsa-miR-4795-3p,
hsa-miR-124-3p, hsa-miR-4756-3p, hsa-miR-4719, hsa-miR-3927-5p, hsa-miR-125b-5p, hsa-miR-6787-3p, hsa-miR-452-3p, hsa-miR-6823-3p, hsa-miR-2114-3p, hsa-miR-221-3p, hsa-miR-8076, hsa-miR-670-5p, hsa-miR-218-5p, hsa-miR-519d-3p, hsa-miR-4533, hsa-miR-340-5p, hsa-miR-588, hsa-miR-627-3p

microRNA set: pantothenate kinase activity (GO:0004594)
